CD4 T cells, Multiple tissues
Homo sapiens, singleCellBase

Subtypes: CD4 Naive/CM; CD4 Tem
Papers: Single-cell RNA sequencing reveals the heterogeneity of liver-resident immune cells in Human
Tissue: Multiple tissues

Markers, PMID 32351704 (9):
CCR7, LEF1, MAL, MYC, NOSIP, SELL, SOCS3, TCF7, TSHZ2

Markers, PMID 32351704 (6):
AQP3, CD52, IL7R, LTB, TIMP1, TNFRSF4
